Factor: ZIC5 (Zic family zinc finger 5) (part 3 of 4)
Species: Homo sapiens
Database: GTRD 20.06
Method: at least one ChIP-seq meta-cluster of the factor in the promoter, -1000 to +100 bp from the transcription start site

Bound genes, continued:
IGF2BP2, IGF2BP3, IGF2R, IGFBP3, IGFBP6, IGFL4, IGFLR1, IGHD4-11, IGHD4-23, IGHD5-12, IGHD5-24, IGHMBP2, IGLV1-36, IGLV1-47, IGLV1-51, IGSF11, IGSF8, IGSF9, IGSF9B, IHH, IK, IKBIP, IKBKE, IKBKG, IKZF2,
IKZF3, IKZF4, IKZF5, IL10RA, IL10RB, IL11RA, IL12A, IL12A-AS1, IL13RA1, IL15, IL15RA, IL17RA, IL17RB, IL17RC, IL17RD, IL18, IL18R1, IL1R1, IL1RAP, IL1RAPL1, IL20RA, IL22RA1, IL23A, IL27, IL4R,
IL5, IL5RA, IL6ST, IL6ST-DT, ILDR1, ILDR2, ILF2, ILF3, ILK, ILRUN, ILRUN-AS1, IMMP2L, IMMT, IMP4, IMPA1, IMPA2, IMPACT, IMPDH1, INAVA, INCA1, INF2, ING1, ING2, ING2-DT, ING4,
ING5, INHBA, INHBB, INHBE, INIP, INKA2, INKA2-AS1, INO80, INO80B, INO80B-WBP1, INO80C, INO80E, INPP4A, INPP4B, INPP5A, INPP5B, INPP5E, INPP5F, INPP5J, INPP5K, INPPL1, INSIG1, INSR, INSYN1, INTS1,
INTS10, INTS11, INTS12, INTS14, INTS15, INTS3, INTS5, INTS6, INTS6-AS1, INTS6L-AS1, INTS7, INTS8, INTS9, INVS, IP6K1, IPCEF1, IPMK, IPO11, IPO13, IPO4, IPO5, IQANK1, IQCC, IQCE, IQCH,
IQCH-AS1, IQCK, IQCN, IQGAP1, IQGAP2, IQSEC1, IQSEC2, IRAG1, IRAG1-AS1, IREB2, IRF2, IRF2-DT, IRF2BP2, IRF3, IRF5, IRF6, IRF7, IRF9, IRGQ, IRS1, IRX4, IRX5, ISCA2, ISG15, ISG20,
ISL1, ISLR2, ISM1, ISOC2, IST1, ISY1, ISY1-RAB43, ISYNA1, ITFG2, ITFG2-AS1, ITGA1, ITGA2, ITGA3, ITGA5, ITGA6, ITGA7, ITGA9, ITGA9-AS1, ITGAE, ITGB1, ITGB1-DT, ITGB2, ITGB3, ITGB3BP, ITGB4,
ITGB5, ITGB7, ITGB8, ITGB8-AS1, ITIH1, ITM2B, ITM2C, ITPA, ITPK1, ITPKA, ITPKC, ITPR1-DT, ITPR2, ITPR3, ITPRIPL1, ITPRIPL2, ITSN1, ITSN2, IVD, IVNS1ABP, IZUMO4, JADE1, JADE2, JADE3, JAG1,
JAG2, JAGN1, JAK2, JAK3, JAKMIP1-DT, JARID2, JARID2-AS1, JAZF1, JDP2, JKAMP, JMJD1C, JMJD1C-AS1, JMJD4, JMJD6, JMJD8, JOSD1, JOSD2, JPH1, JPH3, JPT1, JRK, JSRP1, JTB, JTB-DT, JUND,
JUP, KALRN, KANK1, KANK2, KANK3, KANSL1, KANSL1-AS1, KANSL1L, KANSL2, KANSL3, KARS1, KAT14, KAT2A, KAT2B, KAT5, KAT6A, KAT6B, KAT8, KATNAL1, KATNAL2, KATNB1, KATNIP, KAZALD1, KAZALD1-DT, KBTBD11,
KBTBD11-AS1, KBTBD11-OT1, KBTBD2, KBTBD4, KBTBD6, KBTBD6-DT, KBTBD7, KBTBD8, KCMF1, KCNAB2, KCNB1, KCNC1, KCNC4, KCNC4-DT, KCND1, KCND3, KCNF1, KCNG3, KCNH1, KCNH2, KCNH3, KCNH6, KCNIP1, KCNIP2, KCNIP2-AS1,
KCNIP3, KCNJ11, KCNJ18, KCNJ4, KCNJ5, KCNJ5-AS1, KCNK1, KCNK5, KCNK6, KCNMB4, KCNN1, KCNN4, KCNQ1, KCNQ2, KCNQ3, KCNQ4, KCNS2, KCNS3, KCNT1, KCTD1, KCTD12, KCTD13, KCTD14, KCTD15, KCTD17,
KCTD18, KCTD20, KCTD21, KCTD21-AS1, KCTD3, KCTD7, KCTD9, KDELR1, KDELR2, KDELR3, KDF1, KDM2A, KDM2B, KDM3A, KDM3B, KDM4B, KDM4D, KDM5A, KDM5B, KDM6A, KDM6B, KDM7A-DT, KDM8, KDSR, KDSR-DT,
KEAP1, KHDC1, KHDC4, KHDRBS1, KHDRBS3, KHK, KHNYN, KHSRP, KIAA0040, KIAA0232, KIAA0319, KIAA0319L, KIAA0513, KIAA0586, KIAA0753, KIAA0930, KIAA1143, KIAA1191, KIAA1328, KIAA1549, KIAA1586, KIAA1671, KIAA1958, KIAA2013, KICS2,
KIF12, KIF13A, KIF13B, KIF17, KIF1A, KIF1B, KIF1C, KIF21A, KIF21B, KIF22, KIF23-AS1, KIF26A, KIF26B, KIF26B-AS1, KIF2A, KIF2C, KIF3A, KIF3B, KIF3C, KIF4A, KIF4B, KIF5C, KIF6, KIF9, KIFAP3,
KIFBP, KIFC1, KIFC2, KIFC3, KIRREL1, KIRREL3, KISS1R, KIZ, KLC1, KLC2, KLC3, KLC4, KLF10, KLF11, KLF13, KLF14, KLF15, KLF16, KLF2, KLF2-DT, KLF3, KLF4, KLF5, KLF7, KLHDC10,
KLHDC2, KLHDC4, KLHDC7A, KLHDC8B, KLHDC9, KLHL11, KLHL17, KLHL2, KLHL20, KLHL21, KLHL22, KLHL24, KLHL25, KLHL29, KLHL32, KLHL35, KLHL36, KLHL42, KLHL5, KLHL7, KLHL9, KLK1, KLK10, KLK11, KLK13,
KLK14, KLK5, KLK6, KLK7, KLK8, KLLN, KLRG1, KLRK1, KMT2A, KMT2B, KMT2C, KMT2D, KMT5A, KMT5B, KMT5C, KNDC1, KNOP1, KNSTRN, KPNA1, KPNA2, KPNA4, KPNA5, KPNB1, KPNB1-DT, KRABD2,
KRABD4, KRABD5, KRCC1, KREMEN1, KREMEN2, KRI1, KRIT1, KRT15, KRT18, KRT19, KRT222, KRT23, KRT5, KRT7, KRT8, KRT80, KRT8P12, KRTAP12-5P, KRTAP4-6, KRTAP4-9, KRTAP5-14P, KRTAP5-5, KRTAP5-AS1, KRTAP9-1, KRTAP9-8,
KRTAP9-9, KRTCAP2, KRTCAP3, KRTDAP, KSR1, KSR2, KTN1-AS1, KXD1, KYAT1, L1CAM, L2HGDH, L34079.3, L3HYPDH, L3MBTL2, L3MBTL3, LACTB, LACTB2, LACTB2-AS1, LAD1, LAMA3, LAMA5, LAMB1, LAMB2, LAMB3, LAMC1,
LAMC2, LAMC3, LAMP3, LAMTOR1, LAMTOR2, LAMTOR3, LAMTOR4, LANCL2, LARGE2, LARP1, LARP4B, LARS2, LASP1, LAT2, LATS1, LATS2, LBHD1, LBR, LBX2, LBX2-AS1, LCA5, LCE2A, LCE3A, LCK, LCMT1,
LCMT1-AS1, LCN10, LCN12, LCN2, LCN8, LCN9, LCOR, LCORL, LDAF1, LDAH, LDB3, LDHB, LDLR, LDLRAD1, LDLRAD3, LDLRAD4, LDLRAP1, LEFTY1, LEKR1, LEMD1, LEMD2, LENEP, LENG8, LENG8-AS1, LENG9,
LEO1, LEPR, LEPROT, LEPROTL1, LETM1, LFNG, LGALS1, LGALS3, LGALS3BP, LGALS7B, LGI3, LGI4, LGMN, LGR4, LGR5, LHB, LHFPL5, LHFPL6, LHPP, LHX2, LHX4, LHX6, LIAS, LIF, LIFR-AS1,
LIG1, LIG4, LIMA1, LIMCH1, LIMD1, LIMD2, LIME1, LIMK1, LIMK2, LIMS1, LIMS2, LIN54, LIN7B, LINC-PINT, LINC00165, LINC00229, LINC00240, LINC00303, LINC00327, LINC00339, LINC00466, LINC00471, LINC00473, LINC00523, LINC00570,
LINC00574, LINC00605, LINC00612, LINC00620, LINC00629, LINC00639, LINC00662, LINC00680, LINC00682, LINC00690, LINC00839, LINC00847, LINC00863, LINC00869, LINC00881, LINC00886, LINC00896, LINC00910, LINC00933, LINC00937, LINC00941, LINC00989, LINC01003, LINC01010, LINC01056,
LINC01089, LINC01116, LINC01124, LINC01126, LINC01128, LINC01132, LINC01134, LINC01140, LINC01145, LINC01179, LINC01198, LINC01260, LINC01270, LINC01271, LINC01273, LINC01275, LINC01278, LINC01285, LINC01300, LINC01322, LINC01336, LINC01359, LINC01409, LINC01411, LINC01431,
LINC01460, LINC01485, LINC01497, LINC01503, LINC01508, LINC01523, LINC01547, LINC01558, LINC01572, LINC01607, LINC01623, LINC01629, LINC01703, LINC01730, LINC01750, LINC01775, LINC01829, LINC01844, LINC01852, LINC01864, LINC01902, LINC01970, LINC01972, LINC01978, LINC01990,
LINC02016, LINC02018, LINC02022, LINC02028, LINC02029, LINC02210, LINC02236, LINC02280, LINC02321, LINC02323, LINC02352, LINC02356, LINC02361, LINC02372, LINC02453, LINC02482, LINC02525, LINC02569, LINC02579, LINC02590, LINC02593, LINC02609, LINC02614, LINC02643, LINC02688,
LINC02709, LINC02722, LINC02742, LINC02762, LINC02777, LINC02846, LINC02863, LINC02870, LINC02875, LINC02882, LINC02891, LINC02901, LINC02907, LINC02971, LINC02980, LINC02983, LINC02985, LINC02987, LINC03009, LINC03011, LINC03014, LINC03015, LINC03025, LINC03034, LINC03036,
LINC03040, LINC03052, LINC03057, LINC03100, LINC03126, LINC03143, LINC03146, LINGO1, LINGO1-AS2, LINS1, LIPE, LIPH, LIPT1, LIPT2-AS1, LITAF, LITATS1, LIX1L-AS1, LLGL1, LLGL2, LLPH, LLPH-DT, LMAN1, LMBR1, LMBRD1, LMBRD2,
LMCD1, LMF1, LMF2, LMNA, LMNB1, LMNB1-DT, LMNB2, LMNTD1, LMO4, LMO7, LMTK1, LMTK3, LMX1B, LMX1B-DT, LNC-LBCS, LNCOC1, LNCTAM34A, LNP1, LNPEP, LNX2, LOC100129434, LOC100129923, LOC100130587, LOC100132078, LOC100287808,
LOC100288637, LOC100289230, LOC100420254, LOC100420930, LOC100422549, LOC100505942, LOC100506235, LOC100507053, LOC100507250, LOC100652758, LOC100996437, LOC100996660, LOC101926948, LOC101927344, LOC101927702, LOC101927708, LOC101927822, LOC101928053, LOC101928796, LOC101929269, LOC101929566, LOC101929609, LOC101929657, LOC101929718, LOC102723566,
LOC102724135, LOC102724159, LOC105274304, LOC105369147, LOC105369167, LOC105369728, LOC105370024, LOC105370047, LOC105370061, LOC105370103, LOC105370792, LOC105370947, LOC105371062, LOC105371240, LOC105371899, LOC105372143, LOC105372165, LOC105372480, LOC105372705, LOC105372710, LOC105372988, LOC105373418, LOC105373974, LOC105374910, LOC105376892,
LOC105378482, LOC107984948, LOC107985020, LOC107985532, LOC107985535, LOC107985792, LOC107986277, LOC107986768, LOC115308161, LOC122526780, LOC124900193, LOC124900217, LOC124900275, LOC124900339, LOC124900372, LOC124900414, LOC124900521, LOC124900637, LOC124901405, LOC124901619, LOC124901990, LOC124902013, LOC124902108, LOC124902769, LOC124902860,
LOC124903031, LOC124903523, LOC124903629, LOC124903670, LOC124903852, LOC124903931, LOC124904048, LOC124904072, LOC124904411, LOC124904522, LOC124904544, LOC124904642, LOC124904890, LOC124904917, LOC124905092, LOC124905119, LOC124905134, LOC124905349, LOC124905594, LOC124906195, LOC124906712, LOC124906892, LOC124907725, LOC124909376, LOC127814295,
LOC284788, LOC388282, LOC389199, LOC389602, LOC642361, LOH12CR2, LONP1, LONP2, LONRF1, LONRF3, LOXL1, LOXL1-AS1, LOXL2, LOXL3, LOXL4, LPAR2, LPAR3, LPCAT1, LPCAT4, LPGAT1, LPGAT1-AS1, LPIN1, LPIN2, LPIN3, LPP-AS2,
LRAT, LRATD2, LRBA, LRCH4, LRCOL1, LRFN2, LRFN3, LRFN4, LRIG2, LRIG2-DT, LRIG3, LRIG3-DT, LRP1, LRP1-AS, LRP10, LRP12, LRP2BP, LRP3, LRP4-AS1, LRP5, LRP5L, LRP6, LRP8, LRPPRC, LRR1,
LRRC1, LRRC10B, LRRC14, LRRC15, LRRC20, LRRC23, LRRC24, LRRC27, LRRC28, LRRC3-DT, LRRC37A3, LRRC37A6P, LRRC40, LRRC42, LRRC45, LRRC46, LRRC47, LRRC49, LRRC4B, LRRC51, LRRC55, LRRC56, LRRC59, LRRC61, LRRC71,
LRRC74B, LRRC78P, LRRC8A, LRRC8B, LRRC8C, LRRC8C-DT, LRRC8D, LRRC8E, LRRCC1, LRRD1, LRRFIP1, LRRFIP2, LRRIQ3, LRRK1, LRRN2, LRSAM1, LRWD1, LSG1, LSM1, LSM10, LSM11, LSM12, LSM14A, LSM14B, LSM2,
LSM3, LSM4, LSM5, LSM6, LSM8, LSP1, LSR, LSS, LTAP1, LTBP1, LTBP2, LTBP3, LTBP4, LTN1, LTO1, LTV1, LUC7L2, LUZP1, LXN, LY6E, LY6G5C, LY6G6D, LY6K, LY9, LY96,
LYNX1, LYPD2, LYPD3, LYPD5, LYPD6, LYPD6B, LYPLA1, LYPLAL1, LYPLAL1-DT, LYRM1, LYRM2, LYRM4, LYRM9, LYSMD2, LYST, LYZL6, LZIC, LZTFL1, LZTR1, LZTS2, LZTS3, M1AP, M6PR, MAB21L4, MACF1,
MACIR, MACO1, MACROD1, MACROH2A1, MAD1L1, MAD2L1, MAD2L1BP, MAD2L2, MADCAM1, MADD, MAEA, MAEL, MAF1, MAFA, MAFF, MAFG, MAGED2, MAGEF1, MAGI1, MAGI3, MAGIX, MAGOHB, MAHAC, MAIP1, MAK16,
MAL2, MALAT1, MALL, MALSU1, MALT1, MAML1, MAML2, MAML3, MAMLD1, MAMSTR, MAN1A1, MAN1B1, MAN1B1-DT, MAN1C1, MAN2A1, MAN2A2, MAN2B1, MAN2B2, MAN2C1, MANBAL, MANEA-DT, MANEAL, MAOA, MAOB, MAP1A,
MAP1B, MAP1LC3B, MAP1S, MAP2, MAP2K2, MAP2K3, MAP2K4, MAP2K7, MAP3K1, MAP3K10, MAP3K11, MAP3K12, MAP3K13, MAP3K15, MAP3K20, MAP3K3, MAP3K4-AS1, MAP3K5, MAP3K6, MAP3K8, MAP3K9, MAP3K9-DT, MAP4K1, MAP4K1-AS1, MAP4K2,
MAP4K3, MAP4K3-DT, MAP4K4, MAP4K5, MAP6D1, MAP7-AS1, MAP7D1, MAPK1, MAPK10, MAPK12, MAPK13, MAPK14, MAPK15, MAPK1IP1L, MAPK4, MAPK6, MAPK6-DT, MAPK7, MAPK8IP1, MAPK8IP2, MAPKAP1, MAPKAPK2, MAPKAPK3, MAPKAPK5, MAPKAPK5-AS1,
MAPKBP1, MAPRE2, MAPT, MAPT-IT1, MARCHF10, MARCHF10-DT, MARCHF2, MARCHF3, MARCHF4, MARCHF6, MARCHF6-DT, MARCHF7, MARCHF8, MARK1, MARK2, MARK3, MARK4, MARS1, MARVELD1, MARVELD2, MAST1, MAST2, MAST3, MAST4, MASTL,
MAT2A, MAT2B, MATCAP2, MATN2, MATN4, MAU2, MAVS, MAZ, MBD1, MBD2, MBD3, MBD3L1, MBD4, MBD6, MBL1P, MBLAC1, MBLAC2, MBNL1, MBNL3, MBOAT1, MBOAT7, MBP, MBTD1, MC5R, MCAM,
MCAT, MCC, MCCC1, MCEE, MCF2L, MCF2L2, MCFD2, MCL1, MCM2, MCM3AP, MCM3AP-AS1, MCM4, MCM7, MCM8, MCM9, MCMBP, MCOLN1, MCOLN2, MCOLN3, MCPH1-DT, MCRIP2, MCRS1, MCTP1, MCTP2, MCU,
MCUB, MCUR1, MDC1, MDFI, MDGA1, MDK, MDM2, MDM4, MDN1, MDP1, ME1, ME3, MEAF6, MEAK7, MECP2, MECR, MED1, MED10, MED11, MED12L, MED13, MED13L, MED16, MED17, MED22,
MED23, MED29, MED30, MED4, MED8, MED9, MEF2A, MEF2C, MEF2C-AS1, MEF2D, MEGF10, MEGF6, MEIS2, MEIS3, MELK, MELTF, MELTF-AS1, MEMO1, MEN1, MEPCE, MERTK, MESD, MESP1, MEST, MET,
METAP1, METAP1D, Metazoa_SRP, METRN, METRNL, METTL1, METTL13, METTL14, METTL14-DT, METTL15, METTL21A, METTL23, METTL25, METTL26, METTL3, METTL4, METTL5, METTL8, METTL9, MEX3A, MEX3B, MEX3D, MFAP2, MFAP3, MFF,
MFF-DT, MFGE8, MFN1, MFN2, MFSD1, MFSD11, MFSD12, MFSD2B, MFSD6, MGAT4A, MGAT4B, MGAT5B, MGC16275, MGLL, MGME1, MGMT, MGRN1, MGST2, MGST3, MHENCR, MIA2, MIA3, MIAT, MIB1, MIB2,
MICAL1, MICAL3, MICALL2, MICB, MICOS10, MICOS10-DT, MICOS13, MICU2, MIDEAS, MIDEAS-AS1, MIDN, MIEF1, MIEF2, MIER2, MIF, MIF4GD, MIF4GD-DT, MIGA2, MILIP, MIMS1, MINDY1, MINDY2, MINDY2-DT, MINK1, MIOS,
MIOX, MIPEP, MIPEPP3, MIPOL1, MIR100HG, MIR1202, MIR1225, MIR1250, MIR1271, MIR1302-3, MIR132, MIR141, MIR142HG, MIR145, MIR1470, MIR153-1, MIR1538, MIR1915, MIR193A, MIR200C, MIR200CHG, MIR203A, MIR203B, MIR210, MIR210HG,
MIR2113HG, MIR212, MIR22HG, MIR23A, MIR27A, MIR3124, MIR3153, MIR3180-4, MIR3185, MIR3188, MIR3190, MIR3193, MIR3195, MIR320A, MIR342, MIR34AHG, MIR3613, MIR3646, MIR3659HG, MIR3661, MIR3663, MIR3678, MIR3681HG, MIR3689B, MIR3689D1,
MIR3689D2, MIR3689E, MIR3689F, MIR375, MIR378A, MIR378D2HG, MIR3928, MIR3936HG, MIR3939, MIR3944, MIR3972, MIR4252, MIR4265, MIR4285, MIR4425, MIR4434, MIR4435-2HG, MIR4449, MIR4453HG, MIR4466, MIR4470, MIR4479, MIR4482, MIR4487, MIR4488,
MIR4492, MIR449C, MIR4505, MIR4512, MIR4515, MIR4519, MIR4521, MIR4525, MIR4530, MIR4531, MIR4634, MIR4638, MIR4645, MIR4664, MIR4665, MIR4669, MIR4672, MIR4674, MIR4690, MIR4710, MIR4716, MIR4727, MIR4733, MIR4733HG, MIR4754,
MIR4787, MIR4795, MIR4999, MIR5091, MIR5093, MIR5188, MIR5189, MIR548AL, MIR548AU, MIR548AW, MIR5588, MIR5689HG, MIR5695, MIR5696, MIR5698, MIR5700, MIR5702, MIR5708, MIR574, MIR5787, MIR602, MIR6080, MIR6089, MIR6090, MIR615,
MIR638, MIR6775, MIR6781, MIR6795, MIR6821, MIR6825, MIR6842, MIR6853, MIR6860, MIR6876, MIR7-3, MIR7-3HG, MIR7153, MIR7155, MIR760, MIR762, MIR762HG, MIR770, MIR7848, MIR9-1HG, MIR9-3HG, MIR933, MIRLET7I, MIS12, MIS18BP1,
MISO1, MISP3, MITF, MIX23, MKLN1, MKLN1-AS, MKNK1, MKNK2, MKRN1, MKS1, MKX, MLEC, MLF1, MLF1-DT, MLF2, MLLT1, MLLT10, MLLT10P2, MLLT3, MLLT6, MLPH, MLST8, MLX, MLXIP, MLYCD,
MMAB, MMACHC, MMD, MMP11, MMP15, MMP17, MMP2, MMP20, MMP25, MMP28, MMRN2, MMS19, MMS22L, MN1, MNMIP1, MNS1, MNT, MNX1, MOB1A, MOB3A, MOB3C, MOCS1, MOCS2, MOCS2-DT, MOGAT2,
MOGAT3, MON1A, MON2, MORF4L1, MORF4L2, MORN1, MORN3, MORN4, MORN5, MOSMO, MOSPD2, MOV10L1, MPC1, MPC2, MPDU1, MPDU1-AS1, MPG, MPHOSPH10, MPHOSPH6, MPHOSPH8, MPI, MPLKIP, MPND, MPP1, MPP2,
MPP3, MPPED1, MPRIP, MPST, MPV17, MPZ, MPZL1, MPZL3, MRAP2, MRAS, MRC2, MRE11, MRFAP1L2, MRGPRF, MRGPRG-AS1, MRM1, MRM2, MROH1, MROH5, MROH6, MRPL1, MRPL10, MRPL11, MRPL12, MRPL14,
MRPL15, MRPL16, MRPL18, MRPL19, MRPL2, MRPL20, MRPL20-AS1, MRPL21, MRPL22, MRPL28, MRPL3, MRPL32, MRPL33, MRPL34, MRPL36, MRPL38, MRPL39, MRPL4, MRPL40, MRPL41, MRPL43, MRPL45, MRPL46, MRPL48, MRPL52,
MRPL53, MRPL57, MRPL58, MRPL9, MRPS11, MRPS12, MRPS14, MRPS15, MRPS16, MRPS17, MRPS18A, MRPS2, MRPS22, MRPS23, MRPS24, MRPS25, MRPS26, MRPS27, MRPS28, MRPS31, MRPS31P5, MRPS33, MRPS34, MRPS35, MRPS5,
MRPS7, MRRF, MRTFB, MRTO4, MSANTD2-AS1, MSANTD3, MSANTD4, MSH5, MSH6, MSI1, MSI2, MSL2, MSL3, MSL3P1, MSLN, MSLNL, MSMP, MSN, MSRB1, MST1, MSTO1, MSX1, MT-ND1, MT-ND2, MT-ND4,
MT-ND4L, MT-ND5, MT-ND6, MT-RNR1, MT-RNR2, MT-TA, MT-TC, MT-TE, MT-TF, MT-TH, MT-TI, MT-TL1, MT-TL2, MT-TM, MT-TN, MT-TP, MT-TR, MT-TS2, MT-TT, MT-TV, MT-TY, MT1E, MT1F, MT1X, MT2A,
MTA1, MTA1-DT, MTA2, MTA3, MTAP, MTCH1, MTCH2, MTCL1, MTCO3P12, MTCP1, MTDH, MTERF1, MTERF2, MTERF3, MTERF4, MTF1, MTF2, MTFMT, MTFR1, MTFR1L, MTFR2, MTG1, MTG2, MTHFD1, MTHFD1L,
MTHFD2L, MTHFR, MTHFSD, MTIF2, MTLN, MTMR10, MTMR14, MTMR2, MTMR4, MTMR9, MTMR9LP, MTND1P15, MTNR1A, MTOR, MTPN, MTRES1, MTRR, MTSS1, MTSS2, MTTP, MTUS1, MTUS1-DT, MTUS2, MTX1, MTX2,
MTX3, MUC3A, MUC5B, MUC6, MUS81, MUTYH, MVK, MVP, MXD3, MXD4, MXI1, MXRA7, MYADM, MYB, MYBBP1A, MYBL1, MYBPC2, MYC, MYCBP, MYCBP2, MYCBP2-AS1, MYCBPAP, MYCL, MYCN, MYD88,
MYEOV, MYG1, MYH10, MYH11, MYH14, MYH9, MYH9-DT, MYL11, MYL12-AS1, MYL12A, MYL12B, MYLIP, MYLK, MYNN, MYO15A, MYO15B, MYO18A, MYO19, MYO1B, MYO1C, MYO1F, MYO5A, MYO5B, MYO5C, MYO6,
MYO7A, MYO9A, MYO9B, MYOF, MYOM2, MYOM3, MYORG, MYPOP, MYRF, MYRIP, MYZAP, MZF1, MZT1, MZT2A, MZT2B, N4BP2, N4BP2L2, N4BP3, NAA10, NAA15, NAA16, NAA20, NAA30, NAA35, NAA38,
NAA40, NAA50P2, NAA60, NAA80, NAB1, NAB2, NABP1, NABP2, NACC1, NACC2, NADK, NADK2, NADSYN1, NAE1, NAF1, NAGK, NAGLU, NAIF1, NALF2, NALT1, NAMPT, NAMPT-AS1, NANOS1, NANOS3, NANS,
NAP1L1, NAP1L4, NAPA, NAPB, NAPEPLD, NAPG, NAPRT, NARF, NARF-AS2, NARS1, NARS2, NAT10, NAT14, NAT9, NATD1, NAV1, NAV2, NAXE, NBEA, NBEAL1, NBEAL2, NBN, NBPF1, NBPF11, NBPF12,
NBPF25P, NBPF3, NBPF9, NBR1, NBR2, NCAM1, NCAM1-AS2, NCAPD3, NCAPG2, NCAPH2, NCBP1, NCBP3, NCDN, NCF4, NCF4-AS1, NCK2, NCKAP5L, NCKIPSD, NCLN, NCMAP, NCOA1, NCOA2, NCOA3, NCOA4, NCOA7,
NCOR2, NCS1, NDC1, NDC80, NDE1, NDEL1, NDFIP2, NDFIP2-AS1, NDNF, NDRG1, NDRG2, NDST3, NDUFA11, NDUFA12, NDUFA2, NDUFA6, NDUFA6-DT, NDUFA7, NDUFA8, NDUFAB1, NDUFAF1, NDUFAF3, NDUFAF4, NDUFAF5, NDUFAF6,
NDUFAF8, NDUFB10, NDUFB2, NDUFB2-AS1, NDUFB3, NDUFB4, NDUFB7, NDUFB9, NDUFC1, NDUFC2, NDUFC2-KCTD14, NDUFS3, NDUFS5, NDUFS7, NDUFS8, NDUFV1, NDUFV1-DT, NDUFV2, NDUFV2-AS1, NDUFV3, NEAT1, NEBL, NECAB2, NECAB3, NECTIN1,
NECTIN2, NECTIN3, NEDD1, NEDD4, NEDD4L, NEDD8, NEDD8-MDP1, NEIL1, NEIL2, NEIL3, NEK1, NEK11, NEK2, NEK2-DT, NEK4, NEK6, NEK7, NEK8, NEK9, NELFA, NELFB, NELFCD, NEMF, NEMP1, NEMP2,
NEMP2-DT, NEO1, NEPRO-AS1, NES, NET1, NETO2, NEU1, NEU3, NEURL1, NEURL2, NEURL3, NEURL4, NF1, NFASC, NFATC1, NFATC3, NFATC4, NFE2L1, NFE2L1-DT, NFE2L2, NFIA, NFIB, NFIC, NFIL3, NFIX,
NFKB1, NFKB2, NFKBIA, NFKBIB, NFKBID, NFKBIE, NFKBIL1, NFKBIZ, NFRKB, NFS1, NFU1, NFX1, NFXL1, NFYB, NFYC, NGEF, NGFR, NGRN, NHEJ1, NHERF1, NHERF2, NHLRC3, NHP2, NHS, NHSL1,
NHSL3, NIBAN2, NIBAN3, NICN1, NICOL1, NIF3L1, NIFK-AS1, NIN, NINJ1, NINJ2-AS1, NINL, NIP7, NIPA1, NIPA2, NIPAL1, NIPAL2, NIPAL3, NIPBL, NIPSNAP1, NIPSNAP2, NIPSNAP3A, NISCH, NIT1, NIT2, NKAIN1,
NKAIN3, NKAIN4, NKAPD1, NKAPP1, NKD1, NKD2, NKILA, NKIRAS1, NKIRAS2, NKPD1, NKTR, NKX1-2, NKX2-1, NKX3-1, NKX6-1, NLE1, NLGN1, NLGN2, NLK, NLRC5, NLRX1, NMD3, NME1, NME1-NME2, NME2,
NME3, NME4, NME9, NMNAT1, NMNAT3, NMT1, NMU, NMUR1, NOB1, NOC3L, NOC4L, NOD1, NOD2, NOG, NOL10, NOL11, NOL12, NOL3, NOL4L, NOL7, NOL8, NOL9, NOLC1, NOMO2, NONO,
NOP14, NOP2, NOP53, NOS1AP, NOS2, NOS3, NOSIP, NOTCH1, NOTCH2NLA, NOTCH3, NOTUM, NOVA2, NOXA1, NOXO1, NPAS2, NPC1, NPC2, NPDC1, NPEPPS, NPEPPSP1, NPHP1, NPHP3, NPHP3-ACAD11, NPHP3-AS1, NPHP4,
NPHS1, NPIPB2, NPLOC4, NPM2, NPM3, NPNT, NPPB, NPR3, NPRL2, NPW, NQO1, NQO1-DT, NQO2, NQO2-AS1, NR0B2, NR1D1, NR1D2, NR1H2, NR1H3, NR2C1, NR2C2, NR2E3, NR2F1, NR2F2, NR2F6,
NR3C1, NR3C2, NR4A1, NR4A2, NR4A3, NR5A1, NR6A1, NRARP, NREP, NRG1, NRG2, NRL, NRM, NRP1, NRP2, NRSN2, NRXN2, NSD1, NSD2, NSFL1C, NSG1, NSG2, NSL1, NSMAF, NSMCE2,
NSMCE4A, NSMF, NSUN2, NSUN4, NSUN6, NT5C, NT5C2, NT5C3A, NT5C3B, NT5DC1, NT5DC2, NT5DC3, NT5E, NT5M, NTAN1, NTF3, NTHL1, NTMT1, NTN1, NTN3, NTNG2, NTPCR, NTRK1, NTRK2, NTSR1,
NUAK1, NUB1, NUBP2, NUBPL, NUCB1, NUCB2, NUCKS1, NUDC, NUDCD2, NUDCD3, NUDT1, NUDT12, NUDT14, NUDT16L1, NUDT18, NUDT19, NUDT21, NUDT22, NUDT3, NUDT4, NUDT6, NUDT9, NUF2, NUMA1, NUMBL,
NUP107, NUP153, NUP155, NUP188, NUP214, NUP35, NUP37, NUP43, NUP50, NUP50-DT, NUP54, NUP85, NUP98, NUS1, NUSAP1, NUTF2, NUTM2A-AS1, NUTM2B-AS1, NXF1, NXN, NXNL2, NXPH4, NXT1, NYAP1, OAF,
OARD1, OASL2P, OAT, OAZ1, OAZ2, OAZ3, OBSL1, OCEL1, OCIAD1, OCIAD2, OCLN, ODAD1, ODAD2, ODC1, ODF2, ODR4, OFD1, OFD1P17, OGA, OGDH, OGDHL, OGFOD1, OGFOD2, OGFOD3, OGFR,
OGFR-AS1, OGFRL1, OGG1, OLA1, OLFM2, OLFML2A, OLFML2B, OMA1, ONECUT1, ONECUT2, OPA1, OPA3, OPLAH, OPN3, OPRL1, OPTN, OR7E156P, ORAI1, ORAI2, ORAI3, ORC2, ORC3, ORC6, ORMDL1, ORMDL3,
OSBP2, OSBPL10, OSBPL11, OSBPL1A, OSBPL5, OSBPL6, OSBPL8, OSBPL9, OSCP1, OSER1, OSER1-DT, OSGIN1, OSGIN2, OSM, OSMR, OSR2, OST4, OSTM1, OTOP2, OTUB1, OTUD1, OTUD3, OTUD4, OTUD5, OTUD7A,
OTUD7B, OTX1, OVCA2, OVOL1, OVOL2, OVOL3, OVOS2P, OXA1L, OXA1L-DT, OXCT1, OXLD1, OXR1, OXSR1, OXTR, P2RX4, P2RX6, P3H1, P3H2, P3H2-AS1, P3H3, P3H4, P4HA1, P4HA2, P4HB, P4HTM,
PA2G4, PAAF1, PABIR2, PABIR3, PABPC1, PABPC1L, PABPC4, PABPN1, PACRG, PACRGL, PACS1, PACS2, PACSIN1, PACSIN2, PACSIN3, PADI1, PADI2, PADI4, PAEP, PAF1, PAFAH1B1, PAFAH1B2, PAFAH1B3, PAGR1, PAIP1,
PAK1, PAK4, PAK6-AS1, PALB2, PALD1, PALLD, PALM, PALM3, PALS1, PALS2, PAM, PAM16, PAN2, PAN3, PANK1, PANK1-AS1, PANK2, PANK3, PANK4, PANX2, PAOX, PAPOLA, PAPSS1, PAQR3, PAQR4,
PAQR5, PAQR5-DT, PAQR8, PARAIL, PARD3, PARD6A, PARD6B, PARG, PARGP1, PARK7, PARL, PARN, PARP10, PARP12, PARP14, PARP2, PARP3, PARP4, PARP8, PARP9, PARPBP, PARVA, PARVG, PASK, PATJ,
PATL1, PATL1-DT, PATL2, PATZ1, PAWR, PAWRP1, PAX2, PAX6, PAX8-AS1, PAXBP1-AS1, PAXIP1, PAXIP1-DT, PBRM1, PBX1, PBX3, PBX4, PCARE, PCAT7, PCBD1, PCBD2, PCBP1, PCBP1-AS1, PCBP2, PCBP3, PCBP4,
PCCA, PCCB, PCDH1, PCDHAC1, PCDHAC2, PCED1A, PCF11, PCGF1, PCGF2, PCGF3, PCGF3-AS1, PCGF5, PCGF6, PCID2, PCIF1, PCK2, PCLAF, PCMT1, PCMTD1, PCMTD2, PCNA, PCNP, PCNT, PCNX1, PCNX4,
PCNX4-DT, PCOLCE, PCOLCE-AS1, PCOLCE2, PCSK4, PCSK5, PCSK6, PCSK7, PCTP, PCYOX1, PCYOX1L, PCYT2, PDCD11, PDCD2, PDCD5, PDCD6, PDCD6IP, PDE11A, PDE2A, PDE2A-AS1, PDE4A, PDE4C, PDE4DIP, PDE5A, PDE6D,
PDE7A, PDE7B-AS1, PDE8A, PDF, PDGFA, PDGFA-DT, PDGFB, PDGFC, PDHB, PDHX, PDIA3, PDIA4, PDIA5, PDIA6, PDIK1L, PDK1, PDK3, PDLIM1, PDLIM2, PDLIM3, PDLIM7, PDP1, PDPK1, PDPR, PDPR2P,
PDRG1, PDS5A, PDS5B, PDSS2, PDX1, PDXDC1, PDXDC2P, PDXDC2P-NPIPB14P, PDXK, PDXP, PDXP-DT, PDZD11, PDZD2, PDZD7, PDZD8, PDZD9, PEA15, PEAK1, PECR, PEDS1, PEDS1-UBE2V1, PEF1, PELI2, PELI3, PELO-AS1,
PELP1, PELP1-DT, PEMT, PEPD, PER1, PER2, PER3, PERP, PES1, PET117, PEX1, PEX10, PEX11G, PEX12, PEX13, PEX14, PEX16, PEX2, PEX3, PFDN2, PFDN4, PFDN5, PFKFB2, PFKFB3, PFKFB3-AS1,
PFKFB4, PFKL, PFKM, PFKP, PFN1, PFN4, PGAM1, PGAM5, PGAP1, PGAP2, PGAP3, PGAP6, PGBD1, PGBD2, PGBD5, PGD, PGF, PGGHG, PGGT1B, PGK1, PGLS, PGLS-DT, PGLYRP2, PGM2, PGM2L1,
PGM5, PGM5P2, PGP, PGPEP1, PGRMC2, PGS1, PHACTR2, PHACTR4, PHAF1, PHAX, PHB1, PHC1, PHC2, PHF1, PHF10, PHF11, PHF12, PHF13, PHF19, PHF2, PHF20L1, PHF21A, PHF23, PHF5A, PHF6,
PHF7, PHF8, PHIP, PHKA1, PHKG1, PHLDA2, PHLDA3, PHLDB1, PHLDB2, PHLDB3, PHLPP1, PHOSPHO1, PHOSPHO2, PHPT1, PHRF1, PHTF2, PI4KA, PI4KB, PIAS2, PIAS3, PIAS4, PIBF1, PICALM, PICART1, PICK1,
PIDD1, PIERCE1, PIERCE2, PIEZO1, PIF1, PIGA, PIGC, PIGG, PIGH, PIGL, PIGN, PIGO, PIGO-AS1, PIGP, PIGQ, PIGU, PIGW, PIGX, PIGZ, PIH1D2, PIK3C2A, PIK3C3, PIK3CB, PIK3CD, PIK3CD-AS2,
PIK3IP1, PIK3R2, PIK3R3, PIK3R5, PIKFYVE, PIM2, PIM3, PIMREG, PIN1-DT, PIN4, PINK1, PIP4K2A, PIP4K2B, PIP4K2C, PIP4P1, PIP4P2, PIP5K1A, PIP5KL1, PIPOX, PIR, PISD, PITHD1, PITPNA, PITPNA-AS1, PITPNB,
PITPNC1, PITPNM1, PITPNM2, PITX1, PITX1-AS1, PITX2, PITX3, PIWIL4, PJA1, PJA2, PJVK, PKD1, PKD1-AS1, PKD1L2, PKD1P6, PKD2, PKDCC, PKIA, PKIG, PKM, PKMYT1, PKN1, PKN3, PKNOX1, PKP2,
PKP3, PKP4, PLA2G12A, PLA2G15, PLA2G4C, PLA2G4D, PLA2G4E-AS1, PLA2G6, PLA2G7, PLAA, PLAAT3, PLAC8, PLAGL2, PLAT, PLAU, PLAUR, PLBD2, PLCB2, PLCB3, PLCB4, PLCD1, PLCD3, PLCG1, PLCH2, PLCL1,
PLCXD2, PLD1, PLD2, PLD3, PLEC, PLEK2, PLEKHA1, PLEKHA2, PLEKHA3, PLEKHA5, PLEKHA6, PLEKHA7, PLEKHA8, PLEKHA8P1, PLEKHD1, PLEKHF1, PLEKHF2, PLEKHG2, PLEKHG4, PLEKHG5, PLEKHG6, PLEKHH1, PLEKHH2, PLEKHH3, PLEKHJ1,
PLEKHM1, PLEKHM1P1, PLEKHM2, PLEKHM3, PLEKHO1, PLGRKT, PLIN3, PLIN5, PLK1, PLK2, PLK3, PLK4, PLK5, PLLP, PLOD1, PLOD2, PLOD3, PLP2, PLPBP, PLPP1, PLPP2, PLPP6, PLS1, PLS3, PLSCR1,
PLSCR3, PLSCR4, PLXDC1, PLXNA2, PLXNA3, PLXNB1, PLXNB2, PLXNB3, PLXNC1, PLXND1, PM20D2, PMAIP1, PMEPA1, PMF1, PMF1-BGLAP, PML, PMP22, PMPCA, PMS1, PMS2, PMS2P3, PMS2P4, PNCK, PNKD, PNKP,
PNMA1, PNMT, PNN-AS1, PNO1, PNPLA2, PNPLA3, PNPLA4, PNPLA6, PNPLA7, PNPLA8, PNPO, PNPT1, PNRC1, PNRC2, POC1A, PODXL, POFUT1, POFUT2, POFUT3, POFUT4, POGK, POGLUT1, POGLUT2, POGLUT3, POGZ,
POLA1, POLA2, POLD1, POLD2, POLD3, POLD4, POLDIP2, POLE, POLE2, POLE3, POLE4, POLG, POLG-DT, POLG2, POLH, POLK, POLL, POLM, POLR1B, POLR1E, POLR1G, POLR2C, POLR2D, POLR2F-AS1, POLR2G,
POLR2H, POLR2I, POLR2J, POLR2J3-UPK3BL2, POLR2J4, POLR2L, POLR2M, POLR3C, POLR3D, POLR3F, POLR3G, POLR3H, POLRMT, POM121, POM121C, POMGNT1, POMGNT2, POMK, POMP, POMT1, POMT2, POMZP3, PON2, PON3, POP1,
POP4, POP7, POPDC3, POR, PORCN, PORCN-DT, POT1, POU2F1, POU2F2, POU3F1, POU6F1, PPA2, PPAN, PPAN-P2RY11, PPARA, PPARD, PPARG, PPARGC1B, PPCDC, PPCS, PPDPF, PPFIA1, PPFIA2, PPFIA3, PPFIA4,
PPFIBP2, PPHLN1, PPIA, PPIB, PPIC, PPID, PPIE, PPIEL, PPIF, PPIL1, PPIL2, PPIL3, PPIL4, PPIL6, PPIP5K2, PPM1A, PPM1F, PPM1G, PPM1K, PPM1K-DT, PPM1L, PPM1M, PPM1N, PPME1, PPOX,
PPP1CA, PPP1CB, PPP1CC, PPP1R12A, PPP1R12A-AS1, PPP1R12C, PPP1R13B, PPP1R13B-DT, PPP1R13L, PPP1R14A, PPP1R14B, PPP1R14B-AS1, PPP1R15B, PPP1R16A, PPP1R18, PPP1R1B, PPP1R2, PPP1R26, PPP1R35, PPP1R35-AS1, PPP1R37, PPP1R3B, PPP1R3D, PPP1R3E, PPP1R3G,
PPP1R7, PPP1R8, PPP1R9B, PPP2CA, PPP2CB, PPP2R1A, PPP2R1B, PPP2R2A, PPP2R3A, PPP2R3C, PPP2R5A, PPP2R5B, PPP2R5C, PPP2R5D, PPP2R5E, PPP3CA, PPP3CA-DT, PPP3CB-AS1, PPP3R1, PPP4C, PPP4R1, PPP4R3A, PPP4R3B, PPP4R3B-DT, PPP4R4,
PPP5C, PPP5D1P, PPP6C, PPP6R1, PPP6R2, PPRC1, PPT1, PPT2, PPT2-EGFL8, PQBP1, PRADC1, PRAF2, PRAG1, PRAME, PRAME-AS, PRCC, PRCD, PRDM10, PRDM10-DT, PRDM15, PRDM2, PRDM4, PRDM8, PRDX1, PRDX2,
PRDX3, PRDX4, PRDX5, PRDX6, PREB, PRECSIT, PRELID1, PRELID2, PRELID3A, PRELID3B, PREP, PREPL, PREX1, PRH1, PRH1-PRR4, PRICKLE1, PRICKLE2, PRICKLE3, PRIM1, PRIMA1, PRKAA1, PRKAB1, PRKAB1-AS1, PRKAB2, PRKACA,
PRKACB, PRKAG1, PRKAG2, PRKAR1A, PRKAR1B, PRKAR2A-AS1, PRKAR2B, PRKCD, PRKCE, PRKCG, PRKCH, PRKCI, PRKCQ, PRKCQ-AS1, PRKCSH, PRKCZ, PRKCZ-DT, PRKD2, PRKD3, PRKD3-DT, PRKDC, PRKG1-AS1, PRKG2, PRKN, PRKRA,
PRKRIP1, PRMT1, PRMT2, PRMT5, PRMT5-DT, PRMT7, PRMT9, PRNT, PROCA1, PROCR, PRODH2, PRODHLP, PROM1, PROM2, PRORP, PRORSD1P, PROS1, PROSER1, PROSER2, PROSER2-AS1, PROSER3, PRPF18, PRPF19, PRPF3, PRPF31,
PRPF4, PRPF40B, PRPF6, PRPF8, PRPSAP2, PRR11, PRR12, PRR14, PRR14L, PRR16, PRR3, PRR36, PRR4, PRR5, PRR7, PRRC1, PRRC2B, PRRG2, PRRG4, PRRT1, PRRT3-AS1, PRRT4, PRRX2, PRSS12, PRSS16,
PRSS22, PRSS27, PRSS3, PRSS30P, PRSS36, PRSS48, PRSS51, PRSS56, PRSS8, PRUNE1, PRUNE2, PRXL2B, PSAPL1, PSCA, PSD, PSD2, PSD2-AS1, PSD3, PSD4, PSEN1, PSEN2, PSENEN, PSMA1, PSMA2, PSMA3,
PSMA3-AS1, PSMA4, PSMA5, PSMA6, PSMA7, PSMB3, PSMB4, PSMB8, PSMB9, PSMC2, PSMC3IP, PSMC4, PSMC5, PSMD1, PSMD10, PSMD11, PSMD12, PSMD13, PSMD14-DT, PSMD2, PSMD3, PSMD6, PSMD8, PSMD9, PSME1,
PSME2, PSME3, PSME4, PSMF1, PSMG1, PSMG2, PSMG3, PSMG3-AS1, PSMG4, PSORS1C1, PSPH, PSTK, PSTPIP2, PTAFR, PTAR1, PTBP1, PTBP2, PTCD1, PTCD2, PTCH1, PTDSS1, PTDSS2, PTEN, PTGDS, PTGER1,
PTGER2, PTGER4, PTGES2, PTGES2-DT, PTGES3, PTGES3L, PTGES3L-AARSD1, PTGIR, PTGR1, PTGR2, PTGS1, PTGS2, PTK2, PTK2B, PTK7, PTMA, PTMS, PTOV1, PTOV1-AS1, PTP4A2, PTP4A3, PTPA, PTPDC1, PTPMT1, PTPN11,
PTPN12, PTPN13, PTPN14, PTPN18, PTPN21, PTPN23-DT, PTPN4, PTPN6, PTPN7, PTPN9, PTPRE, PTPRF, PTPRG, PTPRH, PTPRJ, PTPRK, PTPRN2, PTPRU, PTRH2, PTRHD1, PTS, PTTG1IP, PUM1, PUM2, PURA,
PURB, PUS1, PUS10, PUS7, PUSL1, PVALB, PVR, PVT1, PWP2, PWWP2A, PWWP2B, PWWP3A, PXDC1, PXK, PXMP2, PXMP4, PXN, PXN-AS1, PXT1, PYCR1, PYCR3, PYGL, PYGO1, PYM1, PYROXD1,
QKI, QPCTL, QRICH1, QSER1, QSOX1, QTGAL, QTRT1, R3HCC1, R3HDM2, R3HDM2-DT, R3HDM4, R3HDML-AS1, RAB11A, RAB11B, RAB11B-AS1, RAB11FIP1, RAB11FIP2, RAB11FIP4, RAB11FIP5, RAB12, RAB13, RAB14, RAB15, RAB17, RAB19,
RAB1B, RAB21, RAB22A, RAB23, RAB24, RAB26, RAB27A, RAB28, RAB29, RAB2A, RAB30, RAB30-DT, RAB31, RAB35, RAB35-AS1, RAB37, RAB39A, RAB3D, RAB3IL1, RAB3IP, RAB3IP-DT, RAB40B, RAB40C, RAB4A-AS1, RAB4B,
RAB5C, RAB5IF, RAB6B, RAB7A, RAB8A, RAB9A, RABAC1, RABEP1, RABGAP1, RABGAP1L-DT, RABGEF1, RABGGTA, RABIF, RABL2A, RABL2B, RABL6, RAC2, RAC3, RACGAP1, RACK1, RAD1, RAD17, RAD18, RAD21, RAD21-AS1
